Organism: Homo sapiens
Source: Probes & Drugs

Targets (4):
- ALDH1A1 (aldehyde dehydrogenase 1 family member A1): biochemical pActivity 4.75
- HPGD (15-hydroxyprostaglandin dehydrogenase): biochemical pActivity 5.05
- HSD17B10 (hydroxysteroid 17-beta dehydrogenase 10): biochemical pActivity 4.5
- RORC (RAR related orphan receptor C): biochemical pActivity 4.45

Compound: biphenylol
